# Insulin like growth factor binding proteins (IGFBP)

Organism: Homo sapiens
Source: HGNC gene groups

References: PMID:21505050.

Members (6):
IGFBP5, IGFBP6, IGFBP1, IGFBP4, IGFBP2, IGFBP3

Identifier: HGNC group 1065
